# CYP1A1

Organism: Homo sapiens
Source: miEAA, miRTarBase mature

microRNAs (25):
hsa-miR-1231 hsa-miR-155-5p hsa-miR-200b-3p hsa-miR-200c-3p hsa-miR-296-3p hsa-miR-3120-5p hsa-miR-3191-5p hsa-miR-3664-5p hsa-miR-374c-5p hsa-miR-4288 hsa-miR-429 hsa-miR-4294 hsa-miR-452-5p hsa-miR-4676-3p hsa-miR-4677-3p hsa-miR-4679 hsa-miR-4680-5p hsa-miR-4768-5p hsa-miR-632 hsa-miR-655-3p hsa-miR-6809-3p hsa-miR-6833-3p hsa-miR-6888-3p hsa-miR-8084 hsa-miR-892c-3p
